Organism: Mus musculus
Source: Gene Ontology annotations
Aspect: biological process
Evidence codes: IDA direct assay; IGI genetic interaction; IMP mutant phenotype

Genes annotated directly (8):
- Large1 (LARGE xylosyl- and glucuronyltransferase 1): acts upstream of or within, IDA PMID:25661440; IMP PMID:25661440
- Fkrp (fukutin related protein): acts upstream of or within, IMP PMID:27561302
- Klhl40 (kelch-like 40): acts upstream of or within, IMP PMID:24361185 | involved in, IMP PMID:25940086
- Ppif (peptidylprolyl isomerase F (cyclophilin F)): acts upstream of or within, IGI with Col6a1 PMID:19293339
- Col6a1 (collagen, type VI, alpha 1): acts upstream of or within, IGI with Ppif PMID:19293339
- Six4 (sine oculis-related homeobox 4): involved in, IMP PMID:21884692
- B4galnt2 (beta-1,4-N-acetyl-galactosaminyl transferase 2): acts upstream of or within, IDA PMID:27561302
- Fktn (fukutin): acts upstream of or within, IMP PMID:25661440

GO term: skeletal muscle fiber differentiation
The process in which a relatively unspecialized cell acquires specialized features of a skeletal muscle fiber cell. Skeletal muscle fiber differentiation starts with myoblast fusion and the appearance of specific cell markers (this is the cell development step). Then individual skeletal muscle fibers fuse to form bigger myotubes and start to contract.
Identifier: GO:0098528
Parent terms: is a myotube differentiation; is a skeletal muscle cell differentiation
